# cell cycle progression in G2 phase: increased duration

Organism: Saccharomyces cerevisiae S288C
Source: Saccharomyces Genome Database phenotype annotations

Progression of cells through the G2 phase or second gap phase of the mitotic cell cycle, the interval between the completion of DNA synthesis and the beginning of mitosis.

Genes whose perturbation gives this phenotype (3):
- HSF1 (stress-responsive transcription factor HSF1): conditional, classical genetics, permissive temperature (24°C) PMID:9296388
- MIH1 (putative tyrosine protein phosphatase MIH1): null, classical genetics, 58% of cells have 2N DNA content, compared to 41% of wild-type cells PMID:2649252
- RAD52 (recombinase RAD52): null, classical genetics, 94% of the large-budded cells are in G2 phase in the null mutant, compared to 75% in wt cells; lengt PMID:37393982
